Disease: optic disc anomalies with retinal and/or macular dystrophy
Species: Xenopus tropicalis
Database: Alliance of Genome Resources disease annotations
Description: A microphthalmia that has material basis in homozygous mutation in the SIX6 gene on chromosome 14q23.
Identifier: DOID:0080635
Synonyms: COLOBOMATOUS OPTIC DISC-MACULAR ATROPHY-CHORIORETINOPATHY SYNDROME; ODRMD; SIX6-RELATED CONDITION
Parent terms: is a autosomal recessive disease; is a microphthalmia
Evidence codes: IEA electronic annotation

Associated genes (1):
- six6 (SIX homeobox 6): implicated via orthology, IEA based on SIX6 (Hsa)
